Organism: Homo sapiens
Source: Harmonizome dataset GO Biological Process Annotations 2023
Set type: biological process
Association: gene-biological process associations from curated gene annotations
Measurement: association by literature curation

Genes (79):
ARPP19, ATG14, ATP2B4, BEX4, C9orf72, CACTIN, CADM4, CDK5RAP3, CDKN1A, CDYL, CHP1, CIB1, CORO1C, CRKL, CRTAP, DAB2IP, DMD, DNAJC10, ENSA, EPHB2, FBLN1, FKBP8, FOXP3, FXYD1, G6PD,
GSK3B, IBTK, IFT54, IGFBP3, IMPACT, INPP5K, INSM1, KLHL31, LRP6, LRRK2, LYN, MAGEA2, MAPT, MEN1, MFHAS1, MYADM, NIBAN1, NTRK3, OCLN, P3H1, PAQR3, PARK7, PID1, PIP5KL1, PLPP3,
PPIA, PPP1R15A, PPP1R15B, PPP1R16B, PPP1R8, PRKAA1, PRKAA2, PRKDC, PRKN, PRNP, PRR5L, PTEN, PTPA, PTPN13, SH3GL2, SIRPA, SIRT1, SLIT2, SNTA1, SORD, TARDBP, TERF2IP, TGFB1, TPPP, TSPO,
WWTR1, YWHAB, ZBED3, ZC3H12A

Gene list: negative regulation of protein modification process
Any process that stops, prevents, or reduces the frequency, rate or extent of the covalent alteration of one or more amino acid residues within a protein. (Gene Ontology, GO_0031400)
Link: http://amigo.geneontology.org/amigo/term/GO_0031400
